Organism: Homo sapiens
Source: miEAA, miRWalk GO mature

microRNAs (16):
hsa-miR-101-3p, hsa-miR-1180-3p, hsa-miR-125a-5p, hsa-miR-125b-5p, hsa-miR-128-3p, hsa-miR-199a-5p, hsa-miR-22-3p, hsa-miR-223-3p, hsa-miR-26a-5p, hsa-miR-26b-5p, hsa-miR-330-5p, hsa-miR-335-5p, hsa-miR-346, hsa-miR-375-3p, hsa-miR-484, hsa-miR-744-5p

microRNA set: GO0048644 muscle organ morphogenesis
